Organism: Homo sapiens
Source: DGIdb

Targets (8):
- EHMT2 (euchromatic histone lysine methyltransferase 2): DTC
- GALR3 (galanin receptor 3): DTC
- GFER (growth factor, augmenter of liver regeneration): DTC
- KCNH2 (potassium voltage-gated channel subfamily H member 2): DTC
- KDM4A (lysine demethylase 4A): DTC
- KDM4E (lysine demethylase 4E): DTC
- POLI (DNA polymerase iota): DTC
- TAAR1 (trace amine associated receptor 1): DTC

Compound: NCG-C00094421-01
